Organism: Homo sapiens
Source: miEAA, miRTarBase mature

microRNAs (16):
hsa-miR-6769b-3p, hsa-miR-371a-5p, hsa-miR-3183, hsa-miR-372-5p, hsa-miR-4762-5p, hsa-miR-6892-3p, hsa-miR-371b-5p, hsa-miR-4723-3p, hsa-miR-642a-5p, hsa-miR-7110-3p, hsa-miR-616-5p, hsa-miR-504-5p, hsa-miR-4435, hsa-miR-373-5p, hsa-miR-3190-5p, hsa-miR-2276-5p

microRNA set: PKDREJ
